# Anemia, Megaloblastic

Organism: Homo sapiens
Source: DisGeNET, all sources
Class: Disease or Syndrome

Score 0.3 or more (5):
CUBN DHFR TCN2 MAOB TCN1

Score 0.1 to 0.3 (15):
SLC19A2, CBLIF, MTHFD1, MTRR, AMN, MTR, MMACHC, HPRT1, PRDX1, WFS1, FTCD, PHGDH, MMADHC, LMBRD1, SLC46A1

Score below 0.1, mostly text-mined (6):
- MTHFR (methylenetetrahydrofolate reductase)
- GAST (gastrin)
- PPBP (pro-platelet basic protein)
- TP53 (tumor protein p53)
- UMPS (uridine monophosphate synthetase)
- MTHFD1L (methylenetetrahydrofolate dehydrogenase (NADP+ dependent) 1 like)

UMLS: C0002888
